Cell type: Neuron, Lateral ganglionic eminence
Species: Homo sapiens
Database: CellMarker 2.0
Cell Ontology: CL:0000540
Papers: The coding and long noncoding single-cell atlas of the developing human fetal striatum. Science (New York, N.Y.) 2021 (PMID 33958447)
Tissue: Lateral ganglionic eminence
Condition: normal

Marker genes (1):
- DCX (doublecortin): experiment (PMID 33958447)
